PMC8487728-oncotarget-12-2006-s002.xlsx-5-FU-specific-5-FU-specific Signature STK36
Homo sapiens, Enrichr library Rummagene kinases

Study: PMC8487728
Set type: gene sets mined from supplementary tables of open-access papers
Resource: https://rummagene.com/

Genes (55):
ARHGEF39, BRD8, CACNA1A, CCNE1, CCNG2, CDCA8, CENPA, CKAP2L, DTL, H1-2, H1-4, H1-5, H2AC12, H2AC20, H2AC21, H2AC25, H2AC4, H2AC7, H2AC8, H2BC13, H2BC18, H2BC26, H2BC5, H3C13, H3C14,
H3C15, H4C1, H4C11, H4C12, H4C13, H4C14, H4C15, H4C16, H4C2, H4C3, H4C4, H4C5, H4C6, H4C8, H4C9, HYLS1, INCENP, KIRREL1, KLF2, MYBL1, NEK2, PLAU, PSMC3IP, RASSF6, SACK1D,
SMAD6, SOX4, TRAF4, TRIM59, TTK
